# Cornelia de Lange syndrome 1

Organism: Homo sapiens
Source: GenCC gene-disease validity submissions

Genes (1):
- NIPBL (NIPBL cohesin loading factor): strong (autosomal dominant, Labcorp Genetics (formerly Invitae)) PMID:9279756 PMID:15318302; definitive (autosomal dominant, G2P) PMID:11391654 PMID:15146185; strong (autosomal dominant, PanelApp Australia) PMID:16236812 PMID:16604071

Identifier: MONDO:0007387
